GO term: checkpoint clamp complex
Species: Schizosaccharomyces pombe
Database: Gene Ontology annotations
Description: Conserved heterotrimeric complex of PCNA-like proteins that is loaded onto DNA at sites of DNA damage.
Identifier: GO:0030896
Synonyms: CCC; Rad9-Hus1-Rad1 (9-1-1) clamp complex
Parent terms: is a nuclear protein-containing complex; part of condensed nuclear chromosome
Aspect: cellular component
Evidence codes: IBA biological aspect of ancestor; IDA direct assay; IEA electronic annotation; NAS non-traceable author statement

Genes annotated directly (3):
- hus1 (checkpoint clamp complex protein Hus1): part of, IDA PMID:10648611; NAS PMID:10648611; IEA; IBA
- rad1 (checkpoint clamp complex protein Rad1): part of, IDA PMID:10648611; NAS PMID:10648611; IBA
- rad9 (checkpoint clamp complex protein Rad9): part of, IDA PMID:10648611; NAS PMID:10648611; IEA; IBA
